microRNA set: SLIT2
Species: Homo sapiens
Database: miEAA, miRTarBase mature

microRNAs (2):
- hsa-miR-218-5p
- hsa-miR-330-3p
